ADP binding
Dictyostelium discoideum, Gene Ontology annotations

Binding to ADP, adenosine 5'-diphosphate.

Identifier: GO:0043531
Synonyms: adenosine 5'-diphosphate binding; adenosine diphosphate binding
Parent terms: is a adenyl ribonucleotide binding; is a anion binding
Aspect: molecular function
Evidence codes: IBA biological aspect of ancestor; IDA direct assay

Genes annotated directly (4):
- atp1: enables, IBA
- mhkA (Alpha kinase family protein): enables, IDA PMID:26260792
- myoJ (hypothetical protein): enables, IDA PMID:18650439
- pgkA (calmodulin-binding protein): enables, IBA
